Nuclear Receptor transcription pathway
Rattus norvegicus, Reactome, Enrichment Map gene sets

Identifier: 10185319
Note: members projected from human orthologs

Genes (50):
Rxra, Rora, Nr1d1, Nr4a2, Thra, Rorc, Nr6a1, Nr4a1, Nr2e1, Rxrg, Nr1d2, Nr0b2, Nr1h2, Nr2c2, Vdr, Esr2, Rara, Rarb, Nr0b1, Esrrg, Med1, Pgr, Nr1h3, Nr2f1, Rarg,
Ppard, Nr3c2, Nr5a2, Ppara, Nr4a3, Hnf4a, Nr3c1, Rxrb, Nr2c1, Nrbf2, Nr1h4, Ncor2, Nr2f6, Esrra, Nr5a1, Pparg, Esr1, Nr1i2, Hnf4g, Rorb, Nr1i3, Ar, Esrrb, Nr2e3, Thrb
